Organism: Homo sapiens
Source: HGNC gene groups

Members (14):
- DERL1 (derlin 1)
- DERL2 (derlin 2)
- DERL3 (derlin 3)
- PARL
- RHBDD1
- RHBDD2
- RHBDD3
- RHBDF1
- RHBDF2
- RHBDL1
- RHBDL2
- RHBDL3
- TMEM115 (transmembrane protein 115)
- UBAC2 (UBA domain containing 2)

Gene group: Rhomboid family (RHB)
The rhomboid proteases are a family of enzymes that exist in almost all species. They are proteases : they cut the polypeptide chain of other proteins. This proteolytic cleavage is irreversible in cells, and an important type of cellular regulation. Although proteases are one of the earliest and best studied class of enzyme, rhomboids belong to a much more recently discovered type: the intramembrane proteases. What is unique about intramembrane proteases is that their active sites are buried in the lipid bilayer of cell membranes, and they cleave other transmembrane proteins within their transmembrane domains. About 30% of all proteins have transmembrane domains, and their regulated processing often has major biological consequences. Accordingly, rhomboids regulate many important cellular processes, and may be involved in a wide range of human diseases. References: PMID:23562403.
Identifier: HGNC group 926
